pycnodysostosis
Xenopus laevis, Alliance of Genome Resources disease annotations

An osteochondrodysplasia that has material basis in a mutation in the CTSK gene which results in dwarfism, brittle bones, osteopetrosis, shortening of the distal phalanges.

Identifier: DOID:0080038
Synonyms: CTSK-RELATED DISORDERS; PKND; PYCD; pycnodysostoses; pyknodysostoses; pyknodysostosis
Parent terms: is a autosomal recessive disease; is a osteochondrodysplasia; is a lysosomal storage disease
Evidence codes: IEA electronic annotation

Associated genes (4):
- igf1.L (insulin like growth factor 1 L homeolog): marker via orthology, IEA based on IGF1 (Hsa)
- ctsk.L (cathepsin K L homeolog): implicated via orthology, IEA based on CTSK (Hsa)
- ctsk.S (cathepsin K S homeolog): implicated via orthology, IEA based on CTSK (Hsa)
- igf1.S (insulin like growth factor 1 S homeolog): marker via orthology, IEA based on IGF1 (Hsa)
